# regulation of oxidative phosphorylation

Organism: Macaca mulatta
Source: Gene Ontology annotations
Aspect: biological process
Evidence codes: IEA electronic annotation

Any process that modulates the frequency, rate or extent of the chemical reactions and pathways resulting in the phosphorylation of ADP to ATP that accompanies the oxidation of a metabolite through the operation of the respiratory chain. Oxidation of compounds establishes a proton gradient across the membrane, providing the energy for ATP synthesis.

Genes annotated directly: involved in, IEA (6):
MACROH2A1, ABCD1, PINK1, SHMT2, TEFM, UQCC2

Further genes annotated to more specific terms (7):
COXFA4L2, ACTN3, VCP, ETFRF1, RHOA, MLXIPL, SIRT3

Identifier: GO:0002082
Synonyms: OXPHOS
Parent terms: is a regulation of aerobic respiration
Regulates: regulates oxidative phosphorylation
Child terms with annotated genes: negative regulation of oxidative phosphorylation (5); positive regulation of oxidative phosphorylation (2)
